Organism: Homo sapiens
Source: miEAA, NPInter mature

microRNAs (58):
hsa-miR-1236-3p, hsa-miR-1264, hsa-miR-1278, hsa-miR-130a-3p, hsa-miR-137-3p, hsa-miR-16-2-3p, hsa-miR-195-3p, hsa-miR-200a-3p, hsa-miR-200b-3p, hsa-miR-202-3p, hsa-miR-204-3p, hsa-miR-20a-3p, hsa-miR-21-3p, hsa-miR-211-3p, hsa-miR-212-5p, hsa-miR-2355-5p, hsa-miR-23a-3p, hsa-miR-23b-3p, hsa-miR-23c, hsa-miR-26b-3p, hsa-miR-27b-3p, hsa-miR-297, hsa-miR-302a-3p, hsa-miR-302b-3p, hsa-miR-302c-3p,
hsa-miR-302d-3p, hsa-miR-302e, hsa-miR-3144-3p, hsa-miR-32-3p, hsa-miR-337-3p, hsa-miR-33a-3p, hsa-miR-372-3p, hsa-miR-373-3p, hsa-miR-374a-3p, hsa-miR-374b-3p, hsa-miR-376a-3p, hsa-miR-376b-3p, hsa-miR-384, hsa-miR-410-3p, hsa-miR-4307, hsa-miR-4753-3p, hsa-miR-517b-3p, hsa-miR-520a-3p, hsa-miR-520b-3p, hsa-miR-520c-3p, hsa-miR-520d-3p, hsa-miR-520e-3p, hsa-miR-548k, hsa-miR-567, hsa-miR-574-3p,
hsa-miR-586, hsa-miR-590-3p, hsa-miR-595, hsa-miR-625-3p, hsa-miR-648, hsa-miR-7153-5p, hsa-miR-877-3p, hsa-miR-9-5p

microRNA set: BCL11A
